PhenGenI Association 2021
Organism: Homo sapiens
Source: Enrichr
Each entry lists genes mapped to variants associated with a trait.

MAF, FGF7, MICOS10, CAPZB, DYNLRB2, FAM227B (Thyroid Gland)
LOC101927676, MIR573, HMGN2P33, RPSAP1, TTLL12, PPARGC1A, SLC28A3, KCNG1 (Tooth Demineralization)
NUDT12, LOC100129620, GRM7, THSD7A, RAB9BP1, TMEM106B, RPL13AP3 (Topoisomerase Inhibitors)
ANKLE1, PTHLH, CCDC91, TERT, MDM4, CCDC170 (Triple Negative Breast Neoplasms)
ADAMTS16, RPL12P32, RPLP2P4, ARL6IP1P3, MIR4300, LINC01516, CIT, ZNF521 (Urinary Incontinence)
MARCHF1, SACK1A, UMOD, PDILT, TRM-CAT1-1 (Uromodulin)
SCGB1A1, AHNAK, NDUFB8P3, ASRGL1, APIP (Uteroglobin)
ZNF365, IL23R, ALDH7A1P4, HLA-DQA1, HLA-DRB1 (Uveomeningoencephalitic Syndrome)
AKIRIN2, RPL5P17, KCNB2, SPACA1, SLIT2, MIR4268, RBBP4P6, EPHA4 (Ventricular Function, Left)
ASS1P12, TMEM215, LOC100996325, NDUFAF6, TP53INP1, FAT3, LOC101927661 (Vincristine)
RNU5E-7P, DLG2, LDHBP3, TCN2, DDX1, NHS, PCSK9, PCBP2P3 (Wilms Tumor)
APOA5, SHROOM1, SOWAHA, APOA4, KLKB1 (Apolipoprotein A-IV)
CERKL, PALLD, NUBPL, SLCO3A1, CELF4, NRG3 (Iloperidone)
RPL5P35, CLCN6, MIR3667, POLD2P1, NPPA-AS1, CCT7P2 (Pro-Brain Natriuretic Peptide (1-76))
RANBP3L, SNORD3F, PRKAR2B, TMEM97P2, CRPPA, PIK3CG, RNA5SP181 (Tamsulosin)
RNF144B, RPS12P12, KIF13A, DEK, NHLRC1, RNA5SP204 (Thiopurine Methyltransferase)
PPP3CA, SEC63P2, RPL31P31, ARL6IP1P3, MIR5579, LINC01216 (Ziprasidone)
